Relations of Homo sapiens CAMK4 in MSigDB transcription factor motif sets, through Pathway Commons

CAMK4 has its expression controlled by FOXN1; GTF3A; JUN; MYC.